GO term: negative regulation of chemotaxis
Species: Canis lupus familiaris
Database: Gene Ontology annotations
Description: Any process that stops, prevents, or reduces the frequency, rate or extent of the directed movement of a motile cell or organism in response to a specific chemical concentration gradient.
Identifier: GO:0050922
Synonyms: down regulation of chemotaxis; down-regulation of chemotaxis; downregulation of chemotaxis
Parent terms: is a negative regulation of response to external stimulus; is a negative regulation of locomotion; is a regulation of chemotaxis
Regulates: negatively regulates chemotaxis
Child terms with annotated genes: negative regulation of leukocyte chemotaxis (8); negative regulation of positive chemotaxis (1); negative regulation of smooth muscle cell chemotaxis (1); negative regulation of cell chemotaxis to fibroblast growth factor (1); negative regulation of endothelial cell chemotaxis (2)
Aspect: biological process
Evidence codes: IEA electronic annotation

Genes annotated directly (1):
- DUSP3 (dual specificity phosphatase 3): involved in, IEA

Further genes annotated to more specific terms (12):
- NOTCH1 (notch receptor 1)
- AIF1 (allograft inflammatory factor 1)
- C5 (complement C5)
- TNFAIP6 (TNF alpha induced protein 6)
- KLRK1 (killer cell lectin like receptor K1)
- MIF (macrophage migration inhibitory factor)
- ANGPT2 (angiopoietin 2)
- NBL1 (NBL1, DAN family BMP antagonist)
- CXCL13 (C-X-C motif chemokine ligand 13)
- PADI2 (peptidyl arginine deiminase 2)
- C5AR2 (complement C5a receptor 2)
- DUSP1 (dual specificity phosphatase 1)
